Cell type: Myofibroblast, Lung
Species: Homo sapiens
Database: CellMarker 2.0
Cell Ontology: CL:0002241
Papers: Extravascular sources of lung angiotensin peptide synthesis in idiopathic pulmonary fibrosis. American journal of physiology. Lung cellular and molecular physiology 2006 (PMID 16844946) | Inhibition of activin receptor-like kinase 5 attenuates bleomycin-induced pulmonary fibrosis. Experimental and molecular pathology 2007 (PMID 17274978) | [Losartan inhibited angiotensin induced human lung fibroblast transformation and collagen synthesis]. Zhonghua jie he he hu xi za zhi = Zhonghua jiehe he huxi zazhi = Chinese journal 2007 (PMID 17651610) | Peroxynitrite augments fibroblast-mediated tissue remodeling via myofibroblast differentiation. American journal of physiology. Lung cellular and molecular physiology 2008 (PMID 18790992) | Electrophilic peroxisome proliferator-activated receptor-gamma ligands have potent antifibrotic effects in human lung fibroblasts. American journal of respiratory cell and molecular biology 2009 (PMID 19286977) | Therapeutic Potential of Umbilical Cord Mesenchymal Stem Cells for Inhibiting Myofibroblastic Differentiation of Irradiated Human Lung Fibroblasts. The Tohoku journal of experimental medicine 2015 (PMID 26105694) | The IkappaB kinase inhibitor ACHP strongly attenuates TGFbeta1-induced myofibroblast formation and collagen synthesis. Journal of cellular and molecular medicine 2015 (PMID 26337045) | Pharmacologic inhibition of lactate production prevents myofibroblast differentiation. American journal of physiology. Lung cellular and molecular physiology 2015 (PMID 26408551)
Tissue: Lung
Condition: normal

Marker genes (18):
- NEBL (nebulette): experiment (PMID 32832599)
- Desmin: experiment (PMID 18790992)
- MYO10 (myosin X): experiment (PMID 32832599)
- COL14A1 (collagen type XIV alpha 1 chain): experiment (PMID 34876692)
- RYR2 (ryanodine receptor 2): experiment (PMID 32832599)
- MYO1D (myosin ID): experiment (PMID 32832599)
- COL1A1 (collagen type I alpha 1 chain): experiment (PMID 34049947)
- PDGFRB (platelet derived growth factor receptor beta): experiment (PMID 32832599)
- POSTN (periostin): experiment (PMID 34504485)
- Fibronectin: experiment (PMID 27582065)
- ACTA2 (actin alpha 2, smooth muscle): experiment (PMID 34049947)
- MYLK (myosin light chain kinase): experiment (PMID 32832599)
- CD68 (CD68 molecule): experiment (PMID 33033147)
- alpha-SMA: experiment (PMID 16844946, 17274978, 17651610, 18790992, 26105694, 26337045, 26408551, 27582065, 28336812)
- HHIP (hedgehog interacting protein): experiment (PMID 35213222)
- Calponin: experiment (PMID 19286977)
- COL3A1 (collagen type III alpha 1 chain): experiment (PMID 34049947, 34876692)
- ITGA8 (integrin subunit alpha 8): experiment (PMID 32832599)
